premature meiosis I
Schizosaccharomyces pombe, PomBase single-locus phenotype annotations

A cellular process phenotype in which the first meiotic nuclear division begins earlier than normal.

Identifier: FYPO:0003538
Synonyms: advanced meiosis I; premature first meiotic nuclear division
Parent terms: is a abnormal meiosis

Genes whose perturbation gives this phenotype (7):
- mes1 (protein Mes1): mes1-K0 (amino_acid_mutation, Not assayed or wild type, microscopy) PMID:18331722
- chk1 (protein kinase Chk1): chk1delta (deletion, microscopy) PMID:29123917
- rad3 (ATR checkpoint kinase Rad3): rad3delta (deletion, microscopy) PMID:29123917
- mei4 (DNA-binding forkhead transcription factor, meiotic Mei4): mei4+ (wild_type, Overexpression, microscopy) PMID:17804800
- rec24 (meiotic recombination protein Rec24): rec24delta (deletion, microscopy) PMID:16303567
- rec27 (meiotic recombination protein Rec27): rec27delta (deletion, microscopy) PMID:16303567
- rec25 (meiotic recombination protein Rec25): rec25delta (deletion, microscopy) PMID:16303567
